Organism: Escherichia coli K-12
Source: Gene Ontology annotations
Aspect: molecular function
Evidence codes: IBA biological aspect of ancestor; IDA direct assay

Genes annotated directly (7):
- rpnC (recombination-promoting nuclease RpnC): enables, IBA
- rpnA (recombination-promoting nuclease RpnA): enables, IDA PMID:28096446; IBA
- sbcC (ATP-dependent structure-specific DNA nuclease - SbcC subunit): enables, IDA PMID:9653124
- rpnB (recombination-promoting nuclease RpnB): enables, IBA
- ralR (endodeoxyribonuclease toxin RalR): enables, IDA PMID:24748661
- sbcD (ATP-dependent structure-specific DNA nuclease - SbcD subunit): enables, IDA PMID:9653124
- rpnE (inactive recombination-promoting nuclease-like protein RpnE): enables, IBA

Complexes and other annotated entities (1):
- sbcCD DNA exo/endonuclease complex: enables, IDA PMID:9133662

GO term: double-stranded DNA endonuclease activity
Catalysis of the hydrolysis of ester linkages within a double-stranded DNA molecule by creating internal breaks.
Identifier: GO:1990238
Synonyms: double-stranded DNA endodeoxyribonuclease activity
Parent terms: is a DNA endonuclease activity; is a hydrolase activity, acting on ester bonds
